Organism: Mus musculus
Source: Enrichr library CORUM
Set type: subunits of a protein complex or assembly
Resource: http://mips.helmholtz-muenchen.de/genre/proj/corum/

Genes (13):
Cox6c mt-Atp6 Cox5a mt-Co2 LOC100048483 mt-Co1 Cox6a1 Cox6b1 Cox7a2 LOC100047065 Cox7b Cox5b Cox4i1

Gene list: Cytochrome c oxidase (EC 1.9.3.1), mitochondrial (mouse)
